Organism: Homo sapiens
Source: Harmonizome dataset DisGeNET Gene-Disease Associations
Set type: disease
Association: gene-disease associations curated from genetic association studies
Measurement: genetic association by data aggregation from genome-wide association and other genetic association studies

Genes (72):
VCAM1, PIEZO1, GYPB, HBA1, IL6, TKT, GSR, FLNA, IL10, G6PD, DECR1, LMLN, ACP1, GYPE, CYP2D6, HBG2, IRS1, HBA2, TNF, PAH, RABEP2, F5, CDKN2A, LDLR, NOX4,
MTHFR, HMOX1, CA10, ST14, HK1, SLCO1B1, GYPA, UGT1A10, CASZ1, UBL4A, F2, NDUFAB1, HP, ITGB2, OR10A4, GPI, MST1, ICAM1, SLC35A2, HLA-B, NOS2, GSTM1, UGT1A6, FSD1, C5AR2,
UGT1A7, HPGDS, UGT1A4, MSMB, FOSL1, ABO, HMGCR, MPDU1, MBP, UGT1A1, COX8A, ATAD1, PRB1, PON1, UGT1A8, TMPRSS13, MTM1, CR1, PLXNA2, CYP4F3, FSD1L, GLA

Gene list: Deficiency Of Glucose-6-Phosphate Dehydrogenase
Link: https://www.disgenet.org/browser/0/1/0/C2939465
